Organism: Mus musculus
Source: miEAA, GO Annotations indirect mature

microRNAs (13):
- mmu-miR-148b-3p
- mmu-miR-138-5p
- mmu-miR-541-5p
- mmu-miR-467a-5p
- mmu-miR-146a-5p
- mmu-miR-27a-3p
- mmu-miR-23a-3p
- mmu-miR-758-3p
- mmu-miR-152-3p
- mmu-miR-340-5p
- mmu-miR-146b-5p
- mmu-miR-136-5p
- mmu-miR-148a-3p

microRNA set: regulation of mitochondrial membrane permeability involved in apoptotic process (GO:1902108)
